Organism: Schizosaccharomyces pombe
Source: PomBase single-locus phenotype annotations

Genes whose perturbation gives this phenotype (7):
- dhc1 (dynein heavy chain, minus-end directed microtubule motor Dhc1): dhc1delta (deletion, microscopy) PMID:11907273
- kms1 (protein Kms1): kms1delta (deletion, microscopy) PMID:11907273
- sal3 (karyopherin/importin beta family nuclear import signal receptor Sal3): sal3-33 (unknown, Not assayed or wild type, microscopy) PMID:12399381
- klp5 (kinesin-8 family plus-end directed microtubule motor Klp5): klp5delta (deletion, microscopy) PMID:11739790
- dma1 (mitotic spindle checkpoint ubiquitin ligase Dma1): dma1delta (deletion, microscopy) PMID:20826461
- dlc1 (dynein light chain Dlc1): dlc1delta (deletion, microscopy) PMID:11907273
- nse1 (Smc5-6 complex ubiquitin-protein ligase E3 subunit Nse1): nse1-1 (unknown, Not assayed or wild type, microscopy) PMID:15331764

Phenotype: abnormal sporulation resulting in formation of ascus with single large spore
A sporulation phenotype that results in the formation of an ascus that contains a single spore that is larger than normal.
Identifier: FYPO:0004077
Synonyms: abnormal ascospore formation resulting in formation of ascus with single large spore; abnormal sporulation resulting in formation of single-spored asci
Parent terms: is a abnormal sporulation resulting in formation of ascus with fewer than four spores
